Organism: Homo sapiens
Source: Harmonizome dataset DisGeNET Gene-Disease Associations
Set type: disease
Association: gene-disease associations curated from genetic association studies
Measurement: genetic association by data aggregation from genome-wide association and other genetic association studies

Genes (7):
- F9 (coagulation factor IX)
- TSHR (thyroid stimulating hormone receptor)
- CCDC6 (coiled-coil domain containing 6)
- NDUFA13 (NADH:ubiquinone oxidoreductase subunit A13)
- PTCH1 (patched 1)
- RET (ret proto-oncogene)
- TAS2R38 (taste 2 receptor member 38)

Gene set: Thyroid Hurthle Cell Carcinoma
OMIM mapping confirmed by DO. [LS]. (Human Disease Ontology, DOID_8161)
Link: https://www.disgenet.org/browser/0/1/0/C0749424
